# PMC5678157-41598 2017 15347 MOESM4 ESM.xls-hiPSCs Vs hESCs up-Unnamed 0

Organism: Homo sapiens
Source: Enrichr library Rummagene signatures
Set type: gene sets mined from supplementary tables of open-access papers
Resource: https://rummagene.com/

Labelled up (35):
- PIGK (phosphatidylinositol glycan anchor biosynthesis class K)
- CAV1 (caveolin 1)
- RAP1BL (RAP1B like (pseudogene))
- PIGT (phosphatidylinositol glycan anchor biosynthesis class T)
- ITGB3 (integrin subunit beta 3)
- ALG5 (ALG5 dolichyl-phosphate beta-glucosyltransferase)
- DOLPP1 (dolichyldiphosphatase 1)
- PIGU (phosphatidylinositol glycan anchor biosynthesis class U)
- RPN1 (ribophorin I)
- RFT1 (RFT1 glycolipid translocator homolog)
- MAN1A2 (mannosidase alpha class 1A member 2)
- DOLK (dolichol kinase)
- THBS1 (thrombospondin 1)
- CANX (calnexin)
- B4GALT1 (beta-1,4-galactosyltransferase 1)
- RAC1 (Rac family small GTPase 1)
- ALG1L2 (ALG1 chitobiosyldiphosphodolichol beta-mannosyltransferase like 2)
- STT3B (STT3 oligosaccharyltransferase complex catalytic subunit B)
- GALNT2 (polypeptide N-acetylgalactosaminyltransferase 2)
- CTNNB1 (catenin beta 1)
- FN1 (fibronectin 1)
- RHOA (ras homolog family member A)
- COL1A2 (collagen type I alpha 2 chain)
- GANAB (glucosidase II alpha subunit)
- ALG1 (ALG1 chitobiosyldiphosphodolichol beta-mannosyltransferase)
- GALNT7 (polypeptide N-acetylgalactosaminyltransferase 7)
- DDOST (dolichyl-diphosphooligosaccharide--protein glycosyltransferase non-catalytic subunit)
- GGCX (gamma-glutamyl carboxylase)
- VCL (vinculin)
- ALG6 (ALG6 alpha-1,3-glucosyltransferase)
- RPN2 (ribophorin II)
- ACTN1 (actinin alpha 1)
- MAN1B1 (mannosidase alpha class 1B member 1)
- MAN2A1 (mannosidase alpha class 2A member 1)
- RAP1B (RAP1B, member of RAS oncogene family)

Study: PMC5678157
